# syndromic microphthalmia 3

Organism: Mus musculus
Source: Alliance of Genome Resources disease annotations
Evidence codes: IEA electronic annotation

A syndromic microphthalmia characterized by clinical anophthalmia or microphthalmia, with various extraocular symptoms that has material basis in heterozygous mutation in the SOX2 gene on chromosome 3q26.33.

Associated genes (1):
- Sox2 (SRY (sex determining region Y)-box 2): implicated via orthology, IEA based on SOX2 (Hsa)

Identifier: DOID:0111801
Synonyms: AEG syndrome; anophthalmia/microphthalmia-esophageal atresia syndrome; anophthalmia, cinical, with associated anomalies; anophthalmia clinical with associated anomalies; anophthalmia-esophageal-genital syndrome; anophthalmia microphthalmia esophageal atresia
Parent terms: is a autosomal dominant disease; is a syndromic microphthalmia; is a esophageal atresia; is a Nervous System Malformations
